Organism: Homo sapiens
Source: HGNC gene groups

Members (53):
ABLIM1, ABLIM2, ABLIM3, CRIP1, CRIP2, CRIP3, CSRP1, CSRP2, CSRP3, FBLIM1, FHL1, FHL2, FHL3, FHL5, LASP1, LDB3, LIMA1, LIMCH1, LIMD2, LIMK1, LIMK2, LIMS1, LIMS3, LMCD1, LMO1,
LMO2, LMO3, LMO4, LMO7, LPXN, MICAL1, MICAL2, MICAL3, MICALL1, MICALL2, NEBL, NRAP, PDLIM1, PDLIM2, PDLIM3, PDLIM4, PDLIM5, PDLIM7, PRICKLE1, PRICKLE2, PRICKLE3, PRICKLE4, PXN, SCEL, TES,
TGFB1I1, XIRP2, ZNF185

Further genes annotated to more specific terms (20):
- AJUBA (ajuba LIM protein)
- ISL1 (ISL LIM homeobox 1)
- ISL2 (ISL LIM homeobox 2)
- LHX1 (LIM homeobox 1)
- LHX2 (LIM homeobox 2)
- LHX3 (LIM homeobox 3)
- LHX4 (LIM homeobox 4)
- LHX5 (LIM homeobox 5)
- LHX6 (LIM homeobox 6)
- LHX8 (LIM homeobox 8)
- LHX9 (LIM homeobox 9)
- LIMD1
- LIMS2
- LIMS4
- LMX1A (LIM homeobox transcription factor 1 alpha)
- LMX1B (LIM homeobox transcription factor 1 beta)
- LPP
- TRIP6 (thyroid hormone receptor interactor 6)
- WTIP (WT1 interacting protein)
- ZYX (zyxin)

Gene group: LIM domain containing
LIM domains are protein structural domains, composed of two contiguous zinc finger domains, separated by a two- amino acid residue hydrophobic linker. They are named after their initial discovery in the proteins L in11, I sl-1 & M ec-3. LIM-domain containing proteins have been shown to play roles in cytoskeletal organisation, organ development and oncogenesis. LIM-domains mediate protein:protein interactions that are critical to cellular processes.  LIM domains have highly divergent sequences, apart from certain key residues. The sequence divergence allow a great many different binding sites to be grafted onto the same basic domain. The conserved residues are those involved in zinc binding or the hydrophobic core of the protein. The sequence signature of LIM domains is as follows:  - 2-4 -- 13-19 --- 2-4 ----- 2-4 -- 13-20 -C- 2-4 -       LIM domain organisation  LIM domains frequently occur in multiples, as seen in proteins such as TES, LMO4, and can also be attached to other domains in order to confer a binding or targeting function upon them, such as LIM-kinase.  The LIM superclass of genes have been classified into 14 classes: ABLIM, CRP, ENIGMA, EPLIN, LASP, LHX, LMO, LIMK, LMO7, MICAL, PXN, PINCH, TES, and ZYX. Six of these classes (i.e., ABLIM, MICAL, ENIGMA, ZYX, LHX, LM07) originated in the stem lineage of animals, and this expansion is thought to have made a major contribution to the origin of animal multicellularity.   LIM domains are also found in various bacterial lineages where they are typically fused to a metallopeptidase domain. Some versions show fusions to an inactive P-loop NTPase at their N-terminus and a single transmembrane helix. These domain fusions suggest that the prokaryotic LIM domains are likely to regulate protein processing at the cell membrane. The domain architectural syntax is remarkable parallel to those of the prokaryotic versions of the B-box zinc finger and the AN1 zinc finger domains. References: PMID:22438907.
Identifier: HGNC group 1218
Parent terms: subgroup of Zinc fingers
Child terms with annotated genes: LIM class homeoboxes (12); LIMS zinc finger family (LIMS) (4); Zyxin family (3); Ajuba family (3)
